Pholiota microspora: curated Gene Ontology annotations
Source: UniProt-GOA
Evidence codes: IDA direct assay; ISS sequence or structural similarity

extracellular region (cellular component, GO:0005576)
- pnh3 (Class I hydrophobin 3): located in, ISS
- pnh2 (Class I hydrophobin 2): located in, ISS
- pnh1 (Class I hydrophobin 1): located in, ISS

copper ion binding (molecular function, GO:0005507)
- tyr1 (Tyrosinase): enables, IDA PMID:17617709

tyrosinase activity (molecular function, GO:0004503)
- tyr1: enables, IDA PMID:17617709
